Organism: Homo sapiens
Source: CellMarker 2.0
Tissue: Adrenal gland
Condition: Neuroblastoma

Marker genes (5):
- PECAM1 (platelet and endothelial cell adhesion molecule 1): experiment (PMID 34493726)
- SOX17 (SRY-box transcription factor 17): experiment (PMID 34493726)
- SOX18 (SRY-box transcription factor 18): experiment (PMID 34493726)
- TEK (TEK receptor tyrosine kinase): experiment (PMID 34493726)
- TIE1 (tyrosine kinase with immunoglobulin like and EGF like domains 1): experiment (PMID 34493726)

Cell type: Endothelial cell, Adrenal gland, Neuroblastoma
Cell Ontology: CL:0000115
Papers: Single-nuclei transcriptomes from human adrenal gland reveal distinct cellular identities of low and high-risk neuroblastoma tumors. Nature communications 2021 (PMID 34493726)
